Relations of Homo sapiens MAT2B in curated interaction databases, through Pathway Commons

MAT2B interacts with AHCY (BioGRID) [PMID 35831314]; AIMP1 (BioGRID) [PMID 35831314]; AP1B1 (BioGRID) [PMID 35831314]; AP2A1 (BioGRID) [PMID 35831314]; AP2M1 (BioGRID) [PMID 35831314]; APP (BioGRID) [PMID 21832049]; ARHGAP21 (IntAct/BioGRID) [PMID 32203420]; ARHGAP25 (IntAct/BioGRID) [PMID 32203420]; ATG7 (BioGRID) [PMID 22863883]; BAG3 (BioGRID) [PMID 23824909]; BIRC3 (BioGRID) [PMID 30948266]; BRD4 (BioGRID) [PMID 35987950]; CAP1 (BioGRID) [PMID 35831314]; CAPN1 (BioGRID) [PMID 35831314]; CAPNS1 (BioGRID) [PMID 22863883]; CCNF (BioGRID) [PMID 36114006]; CIAPIN1 (BioGRID) [PMID 35831314]; CNN2 (BioGRID) [PMID 22863883]; CUL5 (BioGRID) [PMID 35831314]; DARS1 (BioGRID) [PMID 35831314]; DFFA (BioGRID) [PMID 22863883]; DNAJB11 (BioGRID) [PMID 35831314]; DNAJC4 (BioGRID) [PMID 33957083]; EFTUD2 (BioGRID) [PMID 28515276]; EIF4H (BioGRID) [PMID 22863883].
MAT2B interacts with EIF5 (BioGRID) [PMID 22863883]; ELAVL1 (BioGRID) [PMID 19322201]; EPRS1 (BioGRID) [PMID 35831314]; ERO1A (BioGRID) [PMID 35831314]; FASN (BioGRID) [PMID 35831314]; FBXO25 (BioGRID) [PMID 23940030]; FERMT2 (BioGRID) [PMID 22863883]; FN1 (BioGRID) [PMID 33961781]; G6PD (BioGRID) [PMID 22863883, 35831314]; GALE (BioGRID) [PMID 26344197]; GAPDH (BioGRID) [PMID 22863883]; GARS1 (BioGRID) [PMID 35831314]; GFUS (BioGRID) [PMID 26344197]; GLA (BioGRID) [PMID 22863883]; GMDS (BioGRID) [PMID 26344197]; GTF2I (BioGRID) [PMID 35831314]; HNRNPH3 (BioGRID) [PMID 35831314]; HRH1 (IntAct/BioGRID) [PMID 28298427]; HSCB (IntAct/BioGRID) [PMID 28380382]; IARS1 (BioGRID) [PMID 35831314]; KIF14 (BioGRID) [PMID 31586073]; KPNA3 (IntAct/BioGRID) [PMID 25416956, 32296183]; KPNA4 (IntAct/BioGRID) [PMID 25416956]; LAMC1 (BioGRID) [PMID 35831314]; LRPAP1 (BioGRID) [PMID 35831314].
MAT2B interacts with LRRK2 (IntAct) [PMID 31046837]; MAT1A (IntAct/BioGRID) [PMID 26186194, 28514442, 33961781]; MAT2A (IntAct/BioGRID/HPRD) [PMID 12671891, 21516116, 22863883, 25416956, 26186194, 26344197 and 4 more]; MAX (BIND) [PMID 12808131]; MBD5 (BioGRID) [PMID 36180891]; MBD6 (BioGRID) [PMID 36180891]; MCM2 (BioGRID) [PMID 25963833]; MOB3C (BioGRID) [PMID 37536630]; MYC (BIND) [PMID 12808131]; NAB2 (BioGRID) [PMID 35831314]; NASP (BioGRID) [PMID 22863883]; NSUN2 (BioGRID) [PMID 35831314]; P3H1 (BioGRID) [PMID 22863883]; PAK1 (BioGRID) [PMID 35831314]; PDIA6 (BioGRID) [PMID 22863883]; PEPD (BioGRID) [PMID 35831314]; PFAS (BioGRID) [PMID 22863883]; PIH1D1 (BioGRID) [PMID 28515276]; PLA2G6 (IntAct/BioGRID) [PMID 32296183]; PLEKHA4 (BioGRID) [PMID 31091453]; PPM1H (BioGRID) [PMID 35831314]; PPP1CA (BioGRID) [PMID 22863883]; PPP2R5D (BioGRID) [PMID 35831314]; PPP3CA (BioGRID) [PMID 22863883]; PRKAR1A (BioGRID) [PMID 35831314].
MAT2B interacts with PRKD1 (IntAct/BioGRID) [PMID 31980649]; PRKN (BioGRID) [PMID 35256949]; PRNP (IntAct/BioGRID) [PMID 29791485]; RABEP1 (IntAct/BioGRID) [PMID 32296183]; RECQL4 (BioGRID) [PMID 29229926]; RNMT (BioGRID) [PMID 35831314]; SEMG1 (BioGRID) [PMID 33961781]; SEMG2 (BioGRID) [PMID 33961781]; SEPHS1 (BioGRID) [PMID 26344197]; SH3GL3 (IntAct/BioGRID) [PMID 31980649]; SNX1 (BioGRID) [PMID 22863883]; STK24 (BioGRID) [PMID 22863883]; TAF1 (BIND) [PMID 12808131]; TEPSIN (IntAct/BioGRID) [PMID 32296183]; TGOLN2 (BioGRID) [PMID 35696571]; TNS3 (BioGRID) [PMID 22939629]; TRIM27 (IntAct/BioGRID) [PMID 25416956]; TRIM67 (BioGRID) [PMID 36215168]; TUBA1A (BioGRID) [PMID 22863883]; TUBB (BioGRID) [PMID 22863883]; TXN (BioGRID) [PMID 35831314]; UGDH (BioGRID) [PMID 22863883]; USP19 (BioGRID) [PMID 35831314]; XPO1 (BioGRID) [PMID 26344197]; XPO5 (BioGRID) [PMID 22863883].
MAT2B interacts with YWHAQ (BioGRID) [PMID 22863883]; ZDHHC5 (IntAct) [PMID 31402609]; ZRANB1 (BioGRID) [PMID 35944360].
MAT2B is in a complex with MAT1A (CORUM) [PMID 25075345]; MAT2A (IntAct/CORUM) [PMID 14681455, 25075345].